Organism: Homo sapiens
Source: ChEA3 tissue library, urinary
Content: genes co-expressed with the factor in samples of this tissue

Co-expressed genes (300):
CSNK1E, FZD10, HOXC13, CA5BP1, TMOD1, PPRC1, ZNF473, DLX2, DDX47, PTP4A1, GS1-124K5.12, NOP2, NKX3-2, BRD2, SRM, NKX2-5, DAXX, EDC3, EN2, UBE2O, DLX4, USP36, CDT1, MARS1, CSF3,
LBX1, SPEN, BAZ1A, CDK16, GEMIN4, MAZ, SP9, GBX1, KHSRP, BCOR, SETD1A, GATA6, GATA4, CCDC86, TCOF1, ZBTB2, MCMBP, MDC1, YRDC, GNL2, ISL2, PITPNB, TBP, AEN, AHRR,
POU4F1, SNRPA1, LHX2, MTHFD1L, ENTREP3, SLC9B2, GATAD2A, NOLC1, HK2, DDX21, CHAF1A, PPP4C, PIP5K1A, RPS2P5, RIOK1, TAF4B, KMT5A, AKIRIN2, SRP68, YARS1, PLAGL2, UBE2S, TLCD3A, TENT4A, CRKL,
LINC02693, XPO6, CEBPG, EBF3, WASF1, TTLL12, CERS1, NPAS1, LARP1, NKX2-8, PRCC, HES4, RSL1D1, DHX33, USP39, ZNF689, FOXG1, AATF, PRMT2IP, FARSA, ZNF746, TICRR, TARS1, CDC25A, HNRNPAB,
BYSL, DNMT1, ELOVL4, SELE, POLD1, ZNF764, EIF5A, ELK1, PRC1, CDX2, ZNF296, CHSY1, CTPS1, DUSP8P5, FOXO3B, EPOP, SDE2, FANCE, SCML1, RAD54L, SMC1A, DUS3L, NEUROG2, FBL, GAL,
UHRF1, PPP5C, RNF40, TP73, IGF2BP1, KDM5C, GSPT1, GTF3C5, CCDC97, CSK, PRR14, MAMLD1, FZD9, MCM6, PPA1, FARSB, DEAF1, CDK5R1, WBP11, BARHL2, NCAPD3, TSR1, COPS3, MCM2, NUP188,
RPF2, TOP3A, TCP1, DCLRE1B, TTLL4, FOXB1, PRR7, PARP1, C1QBP, STRN4, GLI3, KRI1, NKRF, DDX54, EIF3B, CCNK, TIMELESS, MED26, AMH, DPF1, ZNF317, DNAAF5, ARID3C, CREB5, EIF2S1,
GRK6, TXLNG, INCENP, NOP14, PA2G4, NOC2L, HPRT1, NOC4L, ZBTB39, PELP1, DLX1, CBX2, REPS1, SMOC1, PDCD2, MYBL2, PUSL1, RADX, EFTUD2, PLK1, BCORL1, RCC2, DHFR, DUSP14, PMAIP1,
MYBBP1A, CDC7, MYC, RFC2, WDR5, POLE3, TAF5L, ALYREF, IRAK1, DHX34, ATF4, ZSWIM6, NCAPH, ADAM11, ENTR1, SCML2, LRFN1, PRPF8, DPYSL5, SIX1, RP4-756H11.5, PABPC4, RAN, REEP2, COIL,
NT5C3B, PTGS2, SLC25A19, MEDAG, LSM12, RP11-251G23.2, HCFC1, C17orf58, CUL1, NAA10, SSRP1, GARS1, KIF7, HROB, SIMC1, NPTX1, EIF4A3, STC1, INTS14, STRAP, TRAF3, RADIL, IL6, ESPL1, SLAIN1,
TLE3, SLC35F1, RNF8, EFNA3, ZBED4, YME1L1, MED1, FRAT2, ABCB10, ABCF1, ZNF282, PRRT4, SENP3, PLS3, POLG, MCM7, DHX37, POM121, GPRC5A, HNRNPUL1, PPAN, HAND1, KPNB1, XRCC3, UBA1,
SNRPB, FOXK2, DHX30, NCAPD2, RRM1, TRIM9, NRARP, RFC5, PDXP, RBBP7, CD55, VGLL2, MASTL, POM121C, EME1, TP53BP2, AC008522.1, TWNK, PM20D2, HIC2, RAD23A, TOMM40, NAT10, B4GALT2, ABCF2

Transcription factor: YBX3 (Y-box binding protein 3)
